Organism: Mus musculus
Source: Alliance of Genome Resources disease annotations
Evidence codes: IEA electronic annotation; TAS traceable author statement

Associated genes (2):
- Pdzd7 (PDZ domain containing 7): implicated via orthology, IEA based on PDZD7 (Hsa)
- Ush2a (usherin): implicated, TAS (Ush2a<tm1Tili>) PMID:17360538 | implicated via orthology, IEA based on USH2A (Hsa), ush2a (Dre); IEA based on USH2A (Hsa)

Disease: Usher syndrome type 2A
An Usher syndrome type 2 characterized by moderate to severe sensorineural hearing loss, mainly affecting perception of high frequency sounds and progressive retinitis pigmentosa that has material basis in homozygous or compound heterozygous mutation in the USH2A gene on chromosome 1q41.
Identifier: DOID:0110838
Synonyms: USH2A; Usher syndrome, type IIA
Parent terms: is a Usher syndrome type 2
